# PAPLN

Organism: Homo sapiens
Source: miEAA, miRTarBase mature

microRNAs (37):
hsa-miR-4786-5p hsa-miR-1285-3p hsa-miR-6860 hsa-miR-31-3p hsa-miR-490-3p hsa-miR-520f-3p hsa-miR-34c-5p hsa-miR-6720-5p hsa-miR-612 hsa-miR-6771-3p hsa-miR-7851-3p hsa-miR-513c-5p hsa-miR-34a-5p hsa-miR-378g hsa-miR-939-3p hsa-miR-449a hsa-miR-5189-5p hsa-miR-766-3p hsa-miR-3187-5p hsa-miR-548s hsa-miR-3190-5p hsa-miR-4290 hsa-miR-4317 hsa-miR-4714-3p hsa-miR-514b-5p
hsa-miR-449b-5p hsa-miR-302c-3p hsa-miR-103a-2-5p hsa-miR-3160-3p hsa-miR-1292-3p hsa-miR-664b-5p hsa-miR-661 hsa-miR-3926 hsa-miR-3157-3p hsa-miR-6849-3p hsa-miR-6512-3p hsa-miR-874-3p
